Gene list: PMC8068315-NIHMS1689264-supplement-3.xlsx-1 LowTra Down-Gene
Species: Homo sapiens
Database: Enrichr library Rummagene signatures
Study: PMC8068315
Set type: gene sets mined from supplementary tables of open-access papers
Resource: https://rummagene.com/

Labelled down (50):
- AKT3 (AKT serine/threonine kinase 3)
- ATM (ATM serine/threonine kinase)
- BUB1B (BUB1 mitotic checkpoint serine/threonine kinase B)
- CDC14A (cell division cycle 14A)
- CDKL4 (cyclin dependent kinase like 4)
- CLK2 (CDC like kinase 2)
- DDR1 (discoidin domain receptor tyrosine kinase 1)
- DSTYK (dual serine/threonine and tyrosine protein kinase)
- DUSP26 (dual specificity phosphatase 26)
- ERBB2 (erb-b2 receptor tyrosine kinase 2)
- FLT3 (fms related receptor tyrosine kinase 3)
- INPP5F (inositol polyphosphate-5-phosphatase F)
- ITK (IL2 inducible T cell kinase)
- LMTK1 (lemur tail kinase 1)
- MAP3K13 (mitogen-activated protein kinase kinase kinase 13)
- MAPK3 (mitogen-activated protein kinase 3)
- MAPKAPK2 (MAPK activated protein kinase 2)
- MAPKAPK5 (MAPK activated protein kinase 5)
- MYLK4 (myosin light chain kinase family member 4)
- NEK8 (NIMA related kinase 8)
- OCRL (OCRL inositol polyphosphate-5-phosphatase)
- PDK3 (pyruvate dehydrogenase kinase 3)
- PDK4 (pyruvate dehydrogenase kinase 4)
- PI4K2A (phosphatidylinositol 4-kinase type 2 alpha)
- PI4K2B (phosphatidylinositol 4-kinase type 2 beta)
- PI4KB (phosphatidylinositol 4-kinase beta)
- PIP4K2B (phosphatidylinositol-5-phosphate 4-kinase type 2 beta)
- PIP5KL1 (phosphatidylinositol-4-phosphate 5-kinase like 1)
- PLPPR2 (phospholipid phosphatase related 2)
- PPM1D (protein phosphatase, Mg2+/Mn2+ dependent 1D)
- PPP1R14D (protein phosphatase 1 regulatory inhibitor subunit 14D)
- PPP1R26 (protein phosphatase 1 regulatory subunit 26)
- PPP1R36 (protein phosphatase 1 regulatory subunit 36)
- PPP1R42 (protein phosphatase 1 regulatory subunit 42)
- PPP1R7 (protein phosphatase 1 regulatory subunit 7)
- PPP6R1 (protein phosphatase 6 regulatory subunit 1)
- PRKACB (protein kinase cAMP-activated catalytic subunit beta)
- PTP4A1 (protein tyrosine phosphatase 4A1)
- PTPN23 (protein tyrosine phosphatase non-receptor type 23)
- PTPN7 (protein tyrosine phosphatase non-receptor type 7)
- RAF1 (Raf-1 proto-oncogene, serine/threonine kinase)
- RIOK2 (RIO kinase 2)
- SSU72 (SSU72 homolog, RNA polymerase II CTD phosphatase)
- STRN4 (striatin 4)
- TGFBR2 (transforming growth factor beta receptor 2)
- TNIK (TRAF2 and NCK interacting kinase)
- TRIO (trio Rho guanine nucleotide exchange factor)
- TRRAP (transformation/transcription domain associated protein)
- VPS29 (VPS29 retromer complex component)
- VRK1 (VRK serine/threonine kinase 1)
